Organism: Escherichia coli K-12
Source: Gene Ontology annotations
Aspect: molecular function
Evidence codes: EXP inferred from experiment; IBA biological aspect of ancestor; IDA direct assay; IEA electronic annotation

Genes annotated directly (1):
- pdxH: enables, EXP PMID:11786019; IDA PMID:7860596; EXP PMID:9693059; IEA; 1 more

GO term: pyridoxamine phosphate oxidase activity
Catalysis of the reaction: pyridoxamine 5'-phosphate + H2O + O2 = pyridoxal 5'-phosphate + NH4+ + H2O2. This activity can also oxidize pyridoxine 5'-phosphate to pyridoxal 5'-phosphate + H2O2.
Identifier: GO:0004733
Parent terms: is a oxidoreductase activity, acting on the CH-NH2 group of donors, oxygen as acceptor
